lipid transfer activity (GO:0120013)
Mus musculus, miEAA, GO Annotations indirect mature

microRNAs (27):
- mmu-miR-466p-5p
- mmu-miR-329-3p
- mmu-miR-466a-5p
- mmu-miR-466i-5p
- mmu-miR-875-3p
- mmu-miR-362-3p
- mmu-miR-466q
- mmu-miR-467f
- mmu-miR-297a-5p
- mmu-miR-466n-5p
- mmu-miR-669f-3p
- mmu-miR-466l-5p
- mmu-miR-466m-5p
- mmu-miR-1187
- mmu-miR-466f-3p
- mmu-miR-466i-3p
- mmu-miR-669m-5p
- mmu-miR-297b-5p
- mmu-miR-511-3p
- mmu-miR-297c-5p
- mmu-miR-466d-5p
- mmu-miR-466k
- mmu-miR-1198-5p
- mmu-miR-129-5p
- mmu-miR-466h-5p
- mmu-miR-466j
- mmu-miR-466e-5p
